# EGR3

Organism: Homo sapiens
Source: Harmonizome dataset JASPAR Predicted Human Transcription Factor Targets 2025
Set type: transcription factor
Association: target gene-transcription factor associations predicted using known transcription factor binding site motifs
Measurement: association by computational motif search

early growth response 3. This gene encodes a transcriptional regulator that belongs to the EGR family of C2H2-type zinc-finger proteins. It is an immediate-early growth response gene which is induced by mitogenic stimulation. The protein encoded by this gene participates in the transcriptional regulation of genes in controling biological rhythm. It may also play a role in a wide variety of processes including muscle development, lymphocyte development, endothelial cell growth and migration, and neuronal development. Alternative splicing results in multiple transcript variants encoding distinct isoforms.[provided by RefSeq, Dec 2010] (NCBI Entrez Gene Database, 1960)

Genes (2500):
TMEM87B, PRKCA, ASMTL, POU3F1, BRD4, TFDP1, CREBBP, GIGYF1, USP12, BCL11B, USF2, DCHS1, H4C15, DPEP3, FAM171A1, PPP3CA, LRIG1, ASPNAT, LOC102724428, POGZ, ZNF787, SMCO4, ANKMY1, HCN2, PDGFA,
MIA3, CHD6, SHANK3, RGPD2, COG1, TMEM271, KLHL21, MEX3D, NAA38, ST3GAL2, CDYL2, CFAP410, KCNMA1, CERS1, COLEC12, DAZAP1, TCFL5, RASGEF1C, PTPRN2, BCLAF3, SHISA6, POTEH, RORA, PANX2, SETD5,
SLC25A6, PGBD5, PNCK, TJP1, CLASP1, GPR153, KMT5B, ADCY9, EGR3, JAG2, ZBTB2, FAM193B, TSPY10, GSE1, POTEM, CD47, ZNF667, STON2, LRFN1, GOLGA8A, GNAQ, TAF5L, PURG, BRD1, CALY,
SULT4A1, STK39, RAPGEF1, SEMA3G, PMEPA1, USP48, STRBP, CHD1, KMT2C, GTPBP6, PTPRT, CHSY1, AFF2, GSPT1, WRN, NKX6-2, CACNA1H, ATXN1, CNTN3, PHF13, PAXIP1, GLIS1, AHCTF1, DACH1, ATP2B4,
CTXN1, ARHGAP21, TMEM185A, ANP32E, ANKRD28, TXNDC5, POLR2J3, PPP2R3B, GRB10, KCNH2, AGPAT3, SIX5, BRD3, NRXN2, RBFA, FBXL14, CCDC85C, PCBP3, MMP16, ARHGAP12, RAB40B, OTUD7A, HS6ST1, NRG3, SP4,
PPP1R13B, HP1BP3, PXDN, MVB12B, SCO2, EGLN3, FAM131B, ZNF367, MYCBP2, LPAR1, RPH3AL, ZNF652, ADRA2C, ZNF480, FOXK1, PCBP1, CORIN, GRID1, FOXD1, PDS5A, DLGAP3, TXNL4A, FLRT1, TIGD5, MNX1,
URB2, TBCD, AKT2, PARD3, SYCP2, SAMD1, NXN, ELFN2, FOXP1, HECTD4, NCAPH2, GPRIN1, PITPNM3, FBXL3, ARHGAP28, ADRA1D, LRP12, LY75-CD302, NOG, MAFG, KIAA0930, UBL4A, SLC25A22, MRPL40, EPB41L4B,
NHS, GNA13, RELN, MAP3K9, FAM78A, TMCC1, BLACAT1, PHIP, SFMBT1, UBE2Q1, NFYB, SH3BP4, QSOX2, MC5R, HSPG2, ZNF236, C2CD4C, IFFO2, LAMA1, FAM110C, PSMD13, SIRT3, ANKRD44, NKAIN2, CNOT12,
CHCHD7, MYO9A, PLAG1, ETF1, ZFTRAF1, PDZD8, TRIM33, MLLT1, ATP2B1, CAMSAP1, PDZD4, USP13, NME3, SH3RF1, GAB2, PPTC7, SLC39A13-AS1, HNRNPUL2, UNC79, BTBD7, CHST9, RASA3, RGS12, ADAMTS16, PURB,
PRRT4, LGI2, ISY1-RAB43, FBXL16, PHF21B, YWHAG, HIPK2, ZDHHC9, ELOVL2, TENT4A, ZBTB18, NIN, KCTD12, REV1, ARHGDIA, ATG4B, THAP4, ARL4C, ANKRD17, NOTCH1, NSD3, ST20-MTHFS, PTBP3, ANKRD13D, TRIM3,
KHSRP, KCNA7, FMNL3, KCNQ3, CHTF8, DERPC, HNRNPA0, RCAN1, KANSL1L, THAP12, CNOT6L, SHANK1, RHOT1, YBX2, LINGO3, MYZAP, MYO5A, NOTCH2NLB, RCOR1, SAP130, SYT7, SMAD2, HCN1, ENTREP2, ANKRD29,
HDGFL3, MAGEA1, CLPTM1L, SCUBE1, ABHD17A, FCHSD2, SH3PXD2B, FAM53B, CACNA2D3, EZH2, NRAS, AVPR2, TTC9C, CHST1, LRRC75A, MAFA, NACC2, RBFOX2, EIF4A3, ZSWIM9, KCNJ11, RASGEF1A, VAV2, TCF3, ABL2,
CDH2, IGDCC4, PLD6, TLE3, CBLN1, MAP2K3, FGF22, SHANK2, DACT3, FAM124A, JAK1, ABLIM2, RAB3A, KIF3B, SLC75A1, TXNDC11, MAP1LC3B, CDK17, KCTD9, ZMYND19, RGS7, TCEA2, USP9X, FGFR2, TAL1,
ZNF860, DUSP7, RYK, FIGNL2, GVQW3, KIAA0319, SMKR1, RNF216, LIMD2, NOL4L, DPEP2, PDE7A, NR4A3, WNT7B, SLC4A10, SS18L1, ZBED4, CTF1, SLC38A2, PIEZO1, GPR161, FAM89A, UBE3C, CYRIA, DOK7,
FNBP1, TMEM187, ANPEP, IRF2BP2, AFAP1, SEC16A, LRP8, GPC1, KIF13A, DDHD1, NUP210, SDC3, GXYLT1, SORCS3, PLXND1, TENT5A, RFFL, MBOAT2, OTUD5, QRICH1, PIP5K1C, MNT, LRFN2, PTPN3, PALM2AKAP2,
BEGAIN, LMBR1, GIT1, USP28, ANKRD50, CCDC40, AXIN2, HYOU1, TCERG1L, UNKL, CCNI, BNC1, OTUD4, SRSF2, LRP11, RAP1GAP, PUSL1, ARHGAP32, KATNAL2, JAZF1, CARD10, WNT3A, SMURF1, SCN1B, IMMP2L,
AQP5, WNT6, TSPAN7, OCA2, TTC28, ELFN1, EIF4G3, EMD, SHB, AGRN, ZBTB17, JUND, MYO1E, TPPP, DNAJC21, CBX4, ARHGAP39, INHBB, ELOF1, LNX1, ARL8A, MAP6D1, ASPG, RDX, TSTD1,
NCKAP1, MED13L, RGPD6, KCNJ4, TBC1D2B, SH2D7, ZFAND5, DGKD, RRAGC, CADM4, ADD2, ADA, EEFSEC, PPP6R2, TTLL12, TBX18, HEYL, CMTM4, HTR7, OLFM2, AMFR, PRR20E, FASN, CDT1, PER3,
HNRNPC, FNIP2, CHRM4, IRF2, DPYSL4, SHC2, TIMM21, COX6B2, ILRUN, PLEC, CLTCL1, TMEM59L, NANOS1, NALF1, PYGO1, CASKIN1, GLRX2, RBM14-RBM4, NALCN, PPP4R1, RNF212, GPR68, SEL1L3, CABIN1, DENND4A,
VDR, TOP2B, SPATA2L, PRICKLE1, PANK3, RNF208, PANK4, NCOA3, SLC9A3, PGP, TOX2, CBX7, GAD2, RALGAPA2, COXFA4L2, CBX2, ZMAT1, KLF15, ARHGAP35, WIZ, H3C7, MAP3K1, CNKSR3, SLIT3, VEGFB,
CHKA, AGO2, RPL7A, MED22, LYPLA1, HES4, PPP1R1B, PTGES2, FAM174C, PYCR3, TWIST1, REEP5, SMIM10L2B, GABBR2, NPPC, AUTS2, DVL1, CDC37, AHDC1, PARD6G, GALE, PITPNA, TEAD4, AJAP1, RHOBTB1,
CDK4, UBE2M, EPB41L2, ZNF605, CHFR, SLC4A11, KDM5B, RGS17, CEBPA, RGCC, IGSF3, RBFOX3, DENND5B, FOXD2, SLC7A5, SOX1, CMIP, NTRK3, PCYT2, MYO10, GSAP, ARRB1, PSMA7, DRAP1, ZDHHC11B,
LMX1B, COPRS, SLC25A23, KLHL26, MAPK3, DENND1B, GBA2, SIX2, NXPH4, MKI67, BCOR, LARP6, BICD2, GIPC1, COMMD3-BMI1, EPPK1, L1CAM, TTLL11, RAB33A, TFAP4, SYNDIG1L, GDF11, ADGRL1, IRF2BP1, ANKRD11,
SPG7, POLR1D, MACROD1, KCND3, ELMO1, THRB, PROKR2, RUVBL1, SSH1, FAM50A, MPRIP, EIF2AK2, TUBGCP2, LMF2, CLSTN1, ZNF503, CHKB, PRKACB, PLEKHA7, MAF, SORT1, PACSIN2, ARPIN-AP3S2, MGAT4B, UBXN6,
SLC22A23, RRP1B, LONP1, LMNB2, ANKRD16, MYO5B, SH3GL1, CTDSPL, CRLF1, ALYREF, RNF157, FBXO15, AGPAT2, SPTSSA, TTC7B, PLPPR3, RCAN2, ELAVL3, RPUSD1, PEMT, CNTN4, RICTOR, POTEJ, GNG4, ST8SIA6,
RNF126, MAP3K2, SYN3, TMED1, HRH3, SP3, INSM1, NR3C2, LRRC27, SLC6A3, ADCY6, SLC35F1, MADCAM1, EML5, ADAMTS10, STK24, SLC32A1, FAM53A, FOXQ1, ANKS6, ANKRD10, LONRF1, ZBED1, DHRSX, ADCY8,
PARP12, CCNK, AKAP8, DENND6B, BEND7, TTC9, PGGHG, CT45A8, RPRML, TOLLIP, FOXJ3, CRH, SAMD10, LARP4B, UBTD2, IQANK1, ICOSLG, RPS6KA3, ZNF248, HNRNPU, TMEM158, RBPMS2, PHF21A, TARBP1, FAM120A,
ABCA2, MAPK9, NCOA2, RAI2, LOC102724560, TMEM18, CHRM1, NRCAM, LDB2, CXCL14, ACVR2A, CSNK2A2, POFUT2, CAMK2G, DNAJC14, C1QTNF6, SOX18, KLHL29, CHCT1, DLGAP1, ZIC2, XKR6, MAPK1, DISP2, ENOX1,
LRRC4B, SFRP5, UBALD1, ELL2, APBA1, TUSC1, RHEB, ADAM11, MEX3B, SLC2A13, SLC26A1, THOC7, CORO1C, HOXC8, HCFC1, EPHB2, PPY, PIP4P1, R3HDM2, MTHFD1L, MED13, RAB3B, ZNF521, JPH1, PPP4R3A,
RGS19, OPRL1, WNT9A, H2AB2, PTPRS, EHMT2, PIP4K2B, ADCY5, ZMAT3, BTBD9, AATF, SSX2IP, TCF15, UBE2J2, MAPK8IP2, RHOXF2, SATB1, GAS1, FADS6, FBH1, ZNF768, NCOR2, ZNF704, ANKRD40, CLIP1,
MTCL2, FBXO36, LATS1, QDPR, KPNA4, SEPHS1, PCSK1N, BUB1B-PAK6, WNT7A, GAREM1, TNS3, FAM193A, PHACTR3, ARFGEF2, RHPN2, SCML2, GFOD1, PLCD1, TNIP2, SLC17A7, WRNIP1, RAB1B, MXD4, RASGRP2, PXDC1,
XYLT1, GJA3, FAM20C, PHF2, TUG1, MORC2, HOMER3, RNASET2, PAOX, ITPK1, NAIF1, IFT25, FHIP1A, PIM2, SEMA5A, PDF, RNF187, PALM, SNED1, SOX8, LMF1, RBMY1D, USP37, CNOT9, CYB5R3,
UBE3A, MAP7D2, TMEM253, PATZ1, SLC36A4, USP6NL, STAU2, LPCAT4, CBX1, REPS1, GRIK3, EPS15L1, ABCD1, USP32, SMIM39, B4GALNT4, CDC42BPB, SLC9A7, PUDP, EMILIN3, VEZF1, FSTL3, TNFSF4, DIPK1B, FAM78B,
MSANTD2, BATF3, TBX2, SMIM29, PRDM10, CDON, KLF2, ATP5ME, DENND1A, SETD3, USP24, SIVA1, PPIL6, PPP1R3F, HOXA13, NANP, VIPR2, LAGE3, RTN2, CLIP2, RSRC1, KLHL11, HID1, DENND5A, ADCK2,
MKNK1, MOB3C, TMEM243, SRSF1, PITPNM2, CCNL2, ZFR2, PCDH10, TMEM245, CD24, GRIN3B, NFRKB, RIMS2, KMT2D, H2AZ2, GNA11, FRRS1L, TMEM129, CDK2AP1, DSCAM, COPG2, TMCC3, POMGNT2, GLS2, KRABD3,
ADGRB2, GNPTAB, IQSEC1, HELZ2, NBPF10, ANKRD13B, ODAD2, PTGR3, LAMA5, LRRC24, KCNK5, ZFPM1, RNF103-CHMP3, DCUN1D2, SLC9D1, RBM24, PROCA1, ARGLU1, GPR12, ECPAS, POLGARF, DOCK6, CNN3, RGS11, BRF1,
SOBP, NRBP2, DNMT3A, POLK, USP36, SMARCC1, SELENOS, SQSTM1, WBP4, ASH1L, MSTO1, C1QL1, PPDPF, REL, ENTPD8, LRRN2, HACD1, CSTB, USP34, KCTD11, TMEM132D, TM9SF3, TEX22, TXN2, FBXL20,
NDUFAB1, MED26, AIFM3, BCL7B, FAM171A2, DRC4, TMEM250, ZNF566, KLHL2, FAHD1, NAPSA, LRRK1, FAF1, UBE2E2, CEP112, PROC, DGCR2, PXMP2, POLE, UBIAD1, DIRAS1, PIK3CB, NFATC1, KANK2, NEXMIF,
JMJD8, FAM168B, SCAF4, EIF5A2, NT5C3A, TMEM255A, NRG4, TMEM266, ASIC1, KIAA0753, TXNDC17, ZFAND2A, TLE5, TP53INP1, DOCK1, DOCK11, BCLAF1, PLD5, STK40, PSMG2, ZBTB22, ADAM23, NUDT3, CDH15, FGF19,
BRSK2, MCFD2, TMEM238, ABCA5, KRTAP5-11, TUBB4B, TMEM201, ADAMTS8, ANKLE2, CRTAC1, TIMM13, TEX261, DUSP16, DOCK4, NMUR1, MYO1D, OSBP, KPNA2, CCDC106, UBTF, SLC17A5, CDKN2A, TMEM204, ANKRD60, ITIH5,
EGR1, LSM14B, PSIP1, RRAGD, STK10, CTNNAL1, UXS1, CASP3, CYB561, GFPT1, KLF16, ECHS1, ZNF808, CRAMP1, KLF13, FAM217B, TENM4, SHMT1, TUB, KLF14, ID4, TMEM54, ZNF200, GPX1, ZZZ3,
SMAD9, SH3D19, QTMAN, FAM81A, SH2D5, ERLIN1, ZBTB14, CEP104, DDX59, PNMA6A, ALKAL2, MYL9, ANHX, NUCKS1, GAK, HMGB2, ADAMTS20, SAFB, FOXO6, GLDC, GDF7, MCRIP1, NOM1, GLB1L2, PPP1R12C,
POU6F1, B3GALNT2, MEAF6, EIF3K, MAP4K1, HNRNPD, CAMKV, FBXW4, SYNE3, CACNG3, GLT8D1, PKDCC, VAV3, COL23A1, MED15, LYSMD2, TRPM7, HIP1, POTEB3, RNASEH1, ASXL2, MICALL2, DOC2B, PACS2, MTMR12,
IQSEC2, CXADR, CHAMP1, PNMA3, POTEF, CIMIP3, FRA10AC1, GRIK4, KCNG1, ULK2, KCNQ2, ATP9A, PNPLA3, UNCX, SCGB3A1, TOX, URGCP-MRPS24, CCNE2, NAB2, CCDC93, MIPEP, TEX9, TEX2, SOX7, CCDC57,
ZCCHC14, PSMG1, SPDYE10, LOC390937, NGF, ZNF692, KATNAL1, DIP2C, COMMD7, VPS54, ITGB1BP1, SDK2, MEMO1, CARNMT1, GAS7, NKAIN1, REXO1, EPOR, B4GALT6, WAPL, CYTH1, REEP2, SMAD7, DHFR, ZNF281,
EP400, FLNA, CPAMD8, FGD5, MAD1L1, H2AZ1, TSPAN10, CCDC6, NMT2, BNC2, CAMK1D, MMP23B, ALDH18A1, PTPRK, ADAP1, IER5L, FAM181B, RASAL2, GRM8, FBN3, MEGF11, NAP1L4, SOX4, EEF1AKMT2, CACNB1,
TAPT1, DGKI, COL18A1, CASK, ACSL6, IZUMO4, MSL3, PPHLN1, YAF2, GPR143, SHROOM2, RALGDS, CD151, DAPK3, NINL, RRAD, MXRA7, TMEM237, FAM135B, RAMP3, FOXL2, B3GNT9, SAP30, TANC2, NPY4R2,
ENTPD4, LSM14A, SLC35D3, WASF1, COPZ2, POLA2, H2BC4, IRF2BPL, IVNS1ABP, NGB, LPIN2, NPLOC4, PI4KA, SEMA7A, PRKD3, CSNK1G2, GATD1, SLC6A8, PRIMA1, UBE2G1, HAGH, KCNQ4, MEGF6, ACSL1, CIMIP2C,
CPEB2, STRN4, FST, DEDD, LY6H, CCZ1B, SLC12A4, RNF130, STAC2, BHLHE23, ZDHHC20, NKD1, KCNIP2, ZFTA, EEA1, DBNDD1, RAB11FIP1, PPIC, PRKAA2, PLPP3, C1QL2, SERPINE2, COL7A1, STX1A, WDR1,
GUCY1A2, CDK13, ABCB6, SNX25, PLXNB1, LRRC26, BLTP2, REV3L, HDAC9, CSK, VSTM4, LRRC23, RSPO3, SPIRE1, SGCB, XPO6, SYNCRIP, YWHAB, TP53BP2, RNF145, MKRN1, AK8, MPC1, ATRX, VCP,
EIF3J, ABR, WIPF1, SIN3A, SELENON, MPST, NOP2, HPS1, RNF149, SUMO2, STX2, SESTD1, NDUFB10, TESK1, IRS1, ATP6V1A, DCTN1, MECOM, NLRP3, EPHA2, NEMP2, ATP2A3, VSTM2L, SF1, CLUL1,
COX6A2, OMA1, DNAAF3, DCXR, SETX, MYLK3, SIX4, LRRC3, RAVER1, APEH, SLC35E2B, INTS10, SEC22C, MYH9, TPMT, CACNA2D2, CELSR1, MTDH, CPSF1, SMURF2, STK32C, TBC1D16, DHRS13, ZNF280B, HNRNPL,
RNF19B, PPIP5K1, XPNPEP1, BHLHE41, SYNGR1, SIAH2, LIN54, PCBD1, ZBTB12, SLC15A4, ATOH7, ARL3, SFXN2, DHCR24, CXCL16, ARVCF, GALNT18, TUBB2A, MSL2, SLC25A25, PER1, MMP28, SVIL, LRIG3, FGFR3,
DHX9, POLR2J, TRAM1, ZNF513, RHOA, ETNK2, JAKMIP1, ACTR10, FGF3, TMEM185B, SLC35B2, FBXO31, SLC41A2, LRRC14, RECQL4, FRMD4B, B3GAT1, TNFRSF13C, KCNK13, KPNA1, UBAC1, ZNF318, NKX2-4, RPS2, KLHL14,
GSG1L, LMTK1, WDR81, GPR158, SMAGP, ATL2, PIK3R5, SLC66A2, TNFRSF25, DFFB, FXYD7, TMEM175, ERG28, TMOD2, FBXW5, RP9, BBS9, RNF24, TBL2, CSRNP2, TCF7L2, OSBPL1A, INSR, WNT10A, SRD5A1,
NSUN2, CEP43, LRFN5, ATRN, NBPF1, DDTL, DOP1B, PLXNB2, SLC5A7, MSLN, DKK3, HDGFL2, RBX1, SCAF1, ICAM5, WFDC5, PACS1, TIGD2, FAM13A, LYNX1, LYNX1-SLURP2, RGS9BP, FTH1, GALNTL6, BEND3,
PDE10A, INSYN2A, SMPD2, FAM76B, TRAP1, PEAK1, TEX15, ABHD12, SEC63, WEE2, DENND11, PHF12, ANKRD36B, NOXO1, PTPN21, NHSL1, CIAO3, DNM1, IGSF9B, CDC42EP4, SHOX2, LIM2, LMNTD2, TCTA, LPAR2,
TMEM200B, SF3A2, CPSF4, CPNE2, PDLIM7, ADGRA3, BMP2, MAP4K3, ELOB, ABCD3, SRRM5, MIXL1, AHI1, KPNA5, PPP2R5A, CPNE7, TBC1D32, LHX6, SLC12A7, DCAF1, RHOD, TTC13, ARV1, PGM2L1, SP9,
ZNF653, POU3F3, GNPNAT1, PCSK7, RAPH1, KCNK17, RAB11FIP4, SMARCD3, RAB6B, RAP2B, E2F8, PHKA2, TLR5, C1QTNF12, OGFOD3, EPHB1, SHISA7, TYSND1, CKB, STAU1, CLDND1, TRPV4, TLCD2, HS3ST6, DENND2D,
FLOT1, CEP95, SH3RF3, RAN, PFN3, PPFIA1, GNB1L, RTL10, DYRK1B, NEURL1B, LEMD1, MROH1, MAPK11, APP, AMER2, MOB1A, KCTD21, CPSF3, FLII, TNFSF12-TNFSF13, BLOC1S2, MEGF9, TKFC, ASTN2, SAV1,
STARD7, CYBA, WDSUB1, FGF18, NAPB, TMSB15C, ERO1A, THSD7A, KLF4, GOLM1, TEAD2, DESI2, CTNND2, P4HB, RABGAP1L, KLHL25, BAG1, HOXA11, RXRG, GCNA, DHX15, GSC2, NDE1, MARF1, BMPR2,
PDXK, CDC42BPG, EPHA6, ADGRL3, PLLP, EBF3, ADAR, HHIP, SSC5D, GSK3A, SLC35D4, AXIN1, KLF10, RFTN1, FAM240C, HELZ, LRCH2, ADGRB3, CEP57, TBC1D5, GPR139, DOK4, MBNL3, NBPF14, FTL,
DONSON, TLCD4-RWDD3, CDK11B, FSTL4, SPIN2B, ATP5PD, XPNPEP3, CDKN2C, GDNF, SNAPC4, KCNA3, ALKBH4, LRWD1, ANO8, CYBC1, TRAM2, FN1, GAMT, FAM169A, ZNF260, RHOG, NKX3-2, ZNF732, TSHZ3, SCMH1,
PRG2, NT5DC3, ANP32A, UBE2S, DICER1, NRARP, NOC4L, ELF2, TMEM25, CFAP92, USP35, LRRC59, MIER2, BARX1, SUSD1, MRPS35, TRMT61A, SYNJ2, CADPS, CTDP1, AK6, TMEM65, LIN9, SMG1, OTUD1,
LRRC32, STKLD1, INTS12, GPRIN2, ABCC4, SIGMAR1, ACE, RPS6KA5, MYO18A, DYNLT2B, ANKRD13C, MSANTD3-TMEFF1, SLC30A1, TCEA3, PHRF1, LRRC3B, ZNF316, SALL1, TFRC, HTR1D, OSER1, TOX3, FAM3A, ERCC2, MOB3A,
PEBP4, LGR4, MYCL, SAMHD1, SPTBN4, KL, DUX4, KDELR2, HSF2BP, FZD8, VPS26B, PRDX5, DIAPH1, DLX2, ABO, SIGIRR, AMELY, SETD2, PYDC1, DEAF1, PUS7, ENKD1, KRTAP10-11, CCDC170, PRKAR1B,
AFAP1L2, ZNF277, XPO4, RTN4RL2, BMP7, CCDC166, DNPEP, ENY2, TONSL, BRCC3, MED16, KRI1, SLC7A1, USP49, KDM1B, ADCY2, KANK3, HENMT1, FBXO30, MANEAL, ASB13, ARC, H6PD, SLC16A10, CARD19,
MBD4, LTBP3, ZNF511-PRAP1, PKD1, ENO1, CDIP1, CSNK1G1, TMEM200C, SLC22A15, ZNF592, CHRAC1, RTN4RL1, EHBP1L1, MRC2, NSFL1C, DIP2A, USF3, EZH1, NCAM2, EXPH5, SDC4, NONO, SLC45A4, PCNT, TEX30,
TMEM61, ZMIZ2, MSRB1, UPF2, ZNF70, ERRFI1, ZC3H12A, QKI, SLC45A3, TEX10, KEAP1, KCNC3, KLK6, NLGN2, SMARCA1, DEXI, FAM47E-STBD1, FBXO42, SZRD1, TANGO2, LAP3, AUH, SPTB, TLCD3A, C8G,
DTNB, LAMC1, ONECUT1, SLC7A4, PDIA3, METRNL, LCORL, ZDHHC14, MCF2L, FANCE, USP4, TTBK1, A4GALT, GADD45B, TMEM171, TUBG1, SUGP2, ARMC6, FGF11, GPR157, SGPP1, BOLA2B, CYP27C1, PAQR9, ELOVL1,
ASXL3, CBX6, WDFY3, TMEM9B, PCNX2, FA2H, SCN3B, SPATA1, TREX2, CD164, GOLGA3, SLC12A6, DAGLA, GTF2A1, ISYNA1, ZNF703, MAOB, NCALD, ADGRB1, EIF3A, DUSP13B, KCNA1, RSAD2, ADCYAP1R1, ATOSB,
THUMPD1, TK1, AFMID, ABCB10, GNPDA1, MCC, ZSWIM6, CT45A7, CFL2, ST3GAL1, KIAA2013, PRKAG2, CMTM7, PNPLA5, PLCB2, COTL1, SIPA1L3, CCDC186, BAIAP2, TSPAN5, TIMP2, DSTYK, COA8, NR2F6, THAP7,
DLL3, GRB2, CASTOR1, SLC6A9, BCL10, LNX2, PCGF3, DPYSL2, PNMA2, XYLT2, BTBD1, PRDM15, FOXA3, PDLIM3, EEF1A2, CELF5, PRR12, NPIPA2, LGALS12, BPNT2, RBMY1J, RBMY1B, STRN, ZNF280D, IL15RA,
TJP2, VPS9D1, STOX2, FSTL1, GABRD, HERC1, R3HDM4, FRMD3, BEAN1, CDC50A, OAZ2, SLC52A2, ANOS1, FBXL15, SNTA1, RIC1, DGKE, ANKRD9, FOXO3, FZD5, TRIM27, SOX21, SCAI, MSH3, PARP1,
SFMBT2, PAQR4, UBL3, MTA2, MINDY4, LEF1, ASCC2, SUSD4, ICAM1, CA2, PODXL2, ZNF12, MTUS1, UBE2QL1, YDJC, PRELID1, RAB24, DNPH1, TLX3, PRKCZ, STARD13, DENND4B, SEPTIN1, PABPC1L2A, PPFIA2,
NRTN, NCKIPSD, ARFGAP2, FBXW7, RAB39A, PRKAR2A, NINJ1, BTG3, GDPD2, TDRP, GRHL1, FUOM, AKAP17A, VOPP1, AK3, AEBP1, MZT2A, SPRN, TMEM80, PTGER4, DOCK9, RBBP7, NHEJ1, PCDHA4, DIPK2A,
GCNT4, GALNT9, U2AF1, IER3IP1, CHLSN, PRKRA, PJVK, ID2, TPTE2, NR2C1, ADAMTS7, AKT3, TASOR, BEX2, PREX1, NCAPG2, CTTNBP2, ABHD11, LHX3, ZCCHC2, CDC40, IBA57, SNX4, NAA10, FOXL2NB,
WHRN, SYN2, SERINC5, ICMT, ELOVL7, MAN1A1, TSR3, SS18, BICRAL, CAMSAP3, MAP3K14, SAMD11, SNAP29, H3C13, RXRB, SLC44A2, TMEM150A, USP39, INSM2, HMGN1, PLA2R1, BOLA3, GCSH, AURKAIP1, LRRC47,
CD55, SHISA9, BAZ1A, EPB41L3, KCNK12, CDKN2D, UQCC5, TALDO1, CCDC88C, CABLES2, ADAMTSL5, PPP1R2, ANKS3, DNAAF8, ZNF146, ALS2CL, COL5A3, UCK1, EXOSC6, KLF6, SPAG9, SHC3, BORCS8, KCTD7, METTL26,
DBN1, MAPK12, LOXL4, CREB3L4, APOO, RAD17, FN3KRP, TMTC4, ITSN2, VKORC1L1, TRIM17, ERAP1, DMXL2, ZBTB7A, RAB6A, EN1, LAMP2, MAP3K5, DDX51, ELL, RRBP1, TUBGCP3, GNPTG, PAQR7, SFR1,
AP1S3, KCNS2, ONECUT2, MAML3, LZTS1, ECHDC2, SFRP1, RGPD3, PPP4R2, ATP4B, ACVR1C, TMEM150C, ZBTB7C, CEP170B, PSME4, ACYP2, GNG12, RNF167, SLC25A11, CERT1, TSNARE1, TMDD1, PHLDB3, RNPS1, ZBTB46,
ZNF622, ZFP36L2, FECH, RGL2, CHN1, POLR3H, PPP1R14B, GTPBP3, GRIP2, COQ2, CADPS2, SQLE, GFER, FOXF1, CSNK1D, PHYKPL, ROGDI, ACOT12, CARD16, PRICKLE2, PDIK1L, TRIO, SNTG2, EZR, FAM220A,
SMIM10L3, ZNF337, RTBDN, CTAG1B, FANK1, DHX32, BEND6, FAHD2A, BACH2, WNK1, RC3H1, DYNLL1, ADAMTSL1, UPF1, TRIR, HSF4, ARNT2, CUX2, MAP3K15, SEC14L2, TMEM41B, MPZ, FBN1, PPP1R9B, NADK2,
SEMA6B, ADAMTS17, ARHGEF3, CENPVL3, CENPVL2, SLAIN1, SHISA8, NHSL3, ANKRD36C, EFS, APOB, PHGDH, SCLY, TAF9, MAZ, ZNF239, SPPL2A, ABHD15, PIP4K2A, FBXL17, HOXC10, HNRNPA2B1, SURF4, BCL2, TBC1D9,
QRICH2, MIB1, PPP2R2A, RAPGEF5, SPPL3, LINGO2, GHITM, MARCHF9, TPSG1, DIO3, NAA50, XKR4, ABI2, ENAH, GTF2IRD2B, NPDC1, NATD1, SCARF2, ZNF775, BLVRB, PEDS1, GLG1, WEE1, ZNF746, WASHC1,
BCL2L1, B4GALNT1, SSH3, HS3ST3A1, CASZ1, DNMBP, TVP23C-CDRT4, NUDCD1, TEC, AP3D1, HOXA4, PPP1R3D, DIDO1, SPON2, RSBN1, LRATD2, MSMO1, TMEM151A, KMT2B, PPA1, MBD5, BCAR3, YPEL1, PRSS12, CLCN7,
ACSL4, NHP2, TBC1D10A, EEPD1, RAB20, POLR2E, MOV10L1, SPG21, CASKIN2, ZNF671, VGLL3, ATAD3A, TBXT, SIM2, PTCHD1, HRAS, CYP51A1, GFUS, SLC7A2, ZNF445, STIM2, NTN3, BMP8B, B3GAT3, SSBP2,
TMEM256, TPTEP2-CSNK1E, ZNF813, CFAP20, TMEM121B, AP4M1, ZNF571, SLC24A3, HLCS, RBM4B, ELMOD1, BSDC1, SYNGAP1, LRCH1, ZNF511, HSP90B1, IGFBPL1, GGNBP2, ZNF529, FKBP1A, LYSMD4, MTA1, SMARCA4, TSEN54, TERT,
PHYHIP, CTCFL, NPTX2, DELE1, APAF1, IKBIP, HMGA1, MCOLN3, CKAP5, TMEM259, RRAS, PTGER1, HMGCL, IL13, BOD1, GPR155, NEDD4, DVL2, ENTPD6, LLGL1, TDRD10, SHE, HEY1, NTAN1, TTC3,
PIGP, SCGB1D1, ELAVL1, SPATA20, DIPK1A, FNDC10, NPAS4, ACOT7, PGAM5, APOLD1, FXR2, IGFBP7, AKAP10, GSC, SMIM1, OXCT2, ATXN3, TSPY2, INO80C, ETV6, UBP1, FOXP4, TMTC1, TDRKH, TRPM5,
KCNQ1, CDK6, ACAP2, ANKRD63, CACNG4, SIK2, HCST, PLEKHA2, EMC6, CAPRIN1, CXCL12, ALG2, SEC61B, IRX2, EVL, PRB2, KDF1, H1-0, MEOX2, INO80, PRKX, C1D, TIMCC, NTF3, PDCD5,
SKP1, MED19, HOOK1, PIK3R1, HSBP1L1, UBE2R2, HOXD1, DDX6, UBE2W, ZNF362, MCUR1, CHEK2, MDGA2, DCLK3, ASAP3, RAB40C, MFSD12, DDAH2, TMEM181, PHKA1, AIFM2, EGR4, TMEM52, NTSR2, RET,
MTRR, CFAP90, FOSL1, ZSCAN1, DIPK1C, CENPV, OST4, DGCR6L, ASPH, SYNE1, CERS6, DLEU7, DGAT1, TLE2, CYCS, NUMBL, CDK19, DUSP12, TMEM248, MAP6, SLC1A4, TIPE1, ZNF438, DPY19L1, MYDGF,
PFKFB3, ARHGAP17, RIC8A, ZNF16, B3GALT6, POLR2J2, ADAM33, PON3, DZIP1L, LONRF2, DALRD3, NCOA6, MAP4, RBKS, VAPB, RASEF, LOC100288966, NKAIN3, HACE1, AP1S2, ACD, WRAP73, FANCA, CARS1, AGO4,
EPHA8, FAT1, PLCH1, PPP2R5C, DLGAP2, ZBTB41, FEM1C, WFS1, EFNA2, ZNF488, UROS, TP73, DUSP4, KYAT1, LRRC4, GJB2, SELENOW, COL11A2, ISM1, MBTPS1, FOXD3, COL4A3, PLXNA2, FAM162B, ATE1,
IRX3, RAI1, WIPF3, ACAA1, ATP7B, ALG11, TRIB2, ANXA11, ZC3H6, ZNF525, ACTN1, LRRC42, SLC43A1, PPP2CA, BLMH, GREB1L, SLC35F2, PRR36, SYNRG, MCM6, TMEM215, PTGER2, TMEM120A, PIGZ, RGMA,
ATP5F1D, NYAP1, CACNB4, ANKS1B, NLRP2B, SRSF4, YWHAE, COLEC11, P4HA3, TMEM141, CPEB3, HMGA2, EID1, BOD1L1, CD164L2, GRIFIN, BSN, SYT15, FOXF2, VPS28, IRS2, IL10RA, ANKH, ZFP28, INTS3,
MBOAT7, TSEN34, RFLNA, ZNF557, MBD3L3, CT45A10, USP8, SYNJ1, ARHGAP4, TMEM240, HEXD, INPP5A, PLPP4, USP17L30, USP17L28, USP17L5, USP17L29, USP17L26, USP17L27, USP17L25, KLF12, AK5, MACROH2A1, HSPBP1, CDKN2AIP,
PTPRG, DDX19B, AARS1, RCC1L, RNASEH2A, PTPRA, CRAT, TRIM11, AMBRA1, NFE2, COPZ1, PNMA6F, STAT3, SLC25A33, MCTP1, ZNF804A, ALAD, PKMYT1, INSYN1, FOXK2, ZNF846, PDCD6, SNX14, KAT2A, TUT7,
SRP68, CD59, FAM219A, VDAC1, PDLIM1, LAD1, TMEM41A, SYCE1, ITGA9, VWCE, KCNB2, GNL1, B4GALT5, PITX1, MMACHC, CTRB2, CLIC4, DECR2, WTIP, HECTD1, ERICH1, TCF25, CEP83, ZNF443, SMCHD1

Link: https://ncbi.nlm.nih.gov/gene/1960
